ZNF480 (zinc finger protein 480)
Homo sapiens, ChEA3 tissue library, skin

Content: genes co-expressed with the factor in samples of this tissue

Co-expressed genes (300):
CYP46A1, TRAPPC3L, CCDC169, RP11-749H20.3, KCNV1, FCRL5, CCDC122, CFAP69, AP002962.1, INTU, ZSCAN30, HTN1, NXNL2, ADAM32, FBXO15, ARHGAP15, TPH2, CCDC144A, XRCC2, MYLK3, MIPOL1, TBC1D32, SLFN12L, ZNF37A, FRK,
ANKRD36BP2, ZDHHC15, ASB4, ASTN2, SULT1B1, TMEM212, PUS7L, TBC1D8B, TMEM182, HTN3, RPS4XP5, KCNE4, NEDD4, REXO1L1P, POTEC, KPNA5, PACRGL, GRAMD4P3, ATP9B, RPAP2, FSIP2, SPATA6L, LDHAL6CP, ODF2L, CSMD3,
MAB21L3, FAM228B, STARD8, WFDC11, RP11-526A4.1, SOD2, EFHC1, TPRXL, ATP10B, XAF1, DDHD1, HTRA4, OR4A14P, NOPCHAP1, ATP5F1AP10, SPTLC3, AC008565.1, SZT2, DELEC1, FGF13, TECRL, SCD5, IQCF3, RP11-241F15.3, GPR137C,
ZNF471, TRIM22, OR11A1, RP11-455G16.1, RP11-47I22.4, SPINK9, GABRR3, SPP2, ADGRG4, LRTM3, BLOC1S6, WDPCP, RP11-287F9.1, PCDHA4, DDX4, TMC2, CLN5, SLC10A5P1, ZNF37BP, SRRM1P2, ASB3, EYS, GBP4, TOGARAM2, TCAF2,
ADH4, TOPAZ1, SMIM21, MTND5P31, EPB41L4A, SHPRH, MGAT4C, RP11-225N10.3, RP3-399J4.4, ADAMTSL3, SLC7A13, TDRD15, LINC02898, SEC63P2, MTND6P17, CTB-95D12.1, TRIM53BP, KYNU, CFAP54, RP4-566D2.1, CYLC1, THUMPD1, TLK1P1, KLRD1, ZPBP,
MTND6P5, UNC13C, CYLC2, C18orf63, SPZ1, ANKRD20A10P, BCO2, RP11-769N22.2, CYSLTR1, SKINT1L, UGT8, MTCO3P39, RP11-478B9.2, EFCAB6, ABO, TFPI, GTF2IP2, VPS13B, CBLN4, MTND4P31, ZNF280D, TRIM49D1, AC019178.3, TPTEP1, RP3-474G15.1,
MCF2L2, NME7, OR52E7P, MTND5P7, PGM5P2, PAICSP7, RP11-1217F2.17, XKR3, OR2AL1P, RP11-338N12.1, MTND2P33, MTND5P35, MTCO3P10, SGO1P1, MTND5P17, CNOT2, RPL12P22, TCTN1, HMGB3P5, RP11-231I13.2, MAGEB4, AL022344.2, RP3-521E19.3, GABRG1, RGSL1,
MTCO3P4, RP11-1217F2.22, MTND5P24, YIPF7, ABCC9, RP11-738O11.9, RP11-715F3.1, MTND6P16, MTND5P33, B3GAT1, FAM221A, FMO11P, OR4A18P, RP11-963H1.1, LRRC53, MTND2P5, EPPIN, RP11-10F11.3, OR6C71P, KIAA1328, BX682235.1, SLC35G3, SRD5A1, RP11-68D16.2, RIMS2,
ORC4, CYP2C9, AC009091.1, RP11-1267H10.4, RPF2P2, RP5-837O21.2, RPS6KA5, MTCO2P18, OR6C76, DNAJC10, OR4G3P, PHOX2B, RGR, MTND6P19, CMB9-14B22.1, VN1R110P, AC013470.6, AGGF1P10, GRAMD4P7, MGAT4D, BMI1P1, GTF3AP6, RP11-618I10.1, RP1-232L22__A.1, SFT2D2,
OTOR, VN1R90P, NF1P1, RPL6P8, MTRFR, OR4G1P, SLC38A6, XXYAC-YM21GA2.1, KIR3DX1, MTND6P12, RP11-213G2.5, MTND5P9, SRRM1P3, ZNF840P, CCDC172, HELB, UQCRBP3, LRRC72, RP11-430C1.2, RP11-551G24.2, MTND2P25, VNN3P, RP11-950K24.2, AGGF1P9, R3HDM2P1,
ADAM2, NOP56P2, WDR87, AC113618.2, RP11-84O12.3, AC016561.1, CCDC34P1, POTEM, CHMP1B2P, C4orf36, IZUMO3, AC012497.2, RP11-674I16.2, PNPT1P2, ZC3H11D, KMO, OR5BN1P, RP11-22C8.1, ISCA1P2, OR5H8, CHRNA7, RP11-163O19.16, RP11-342F21.1, CC2D2B, OPHN1,
MTND4P18, SLC17A1, AGGF1P5, MTND6P9, L2HGDH, TMEM45A, AL672296.1, FMO10P, RP11-325P15.2, RP11-399D15.1, RP1-60G11.1, RP11-483E23.9, FAM241A, RP11-273P3.1, MTND2P18, ACSM2B, RP11-61D1.3, USP33, RP11-304C16.3, FMR1NB, SLC4A1AP, RP11-3D23.1, POU5F2, LINC03043, OTC
